cell-cell adhesion
Caenorhabditis elegans, Gene Ontology annotations

The attachment of one cell to another cell via adhesion molecules.

Identifier: GO:0098609
Parent terms: is a cell adhesion
Child terms with annotated genes: homophilic cell-cell adhesion (23); heterophilic cell-cell adhesion (2); neuron cell-cell adhesion (1); calcium-dependent cell-cell adhesion (1); cell-cell adhesion mediated by integrin (1); cell-cell adhesion mediated by cadherin (10); epithelial cell-cell adhesion (4); synaptic membrane adhesion (2)
Aspect: biological process
Evidence codes: IBA biological aspect of ancestor; IC inferred by curator; IDA direct assay; IEA electronic annotation; IMP mutant phenotype; ISS sequence or structural similarity; TAS traceable author statement

Genes annotated directly (15):
- cdh-7 (Cadherin domain-containing protein): involved in, IEA
- cdh-9 (Cadherin domain-containing protein): involved in, IEA
- ceh-13 (Homeobox protein ceh-13): involved in, IMP PMID:10068646
- dec-7 (Defecation cycle abnormal dec-7): involved in, IC PMID:37067458
- frk-1 (Fer-related kinase 1): involved in, IMP PMID:15958510
- hmr-1 (Cadherin-related hmr-1): involved in, IEA
- jac-1 (Fibronectin type-III domain-containing protein;Juxtamembrane domain-associated catenin): involved in, IEA; IBA
- mua-6 (Intermediate filament protein ifa-2): involved in, IMP PMID:14597206
- nsy-4 (Clc-like protein): involved in, ISS PMID:16880124
- syg-1 (Ig-like domain-containing protein;Synaptogenesis protein syg-1): involved in, IDA PMID:24485456; IBA
- syg-2 (Nephrin;Synaptogenesis protein syg-2): involved in, IDA PMID:24485456; IBA
- unc-71 (Disintegrin and metalloproteinase domain-containing protein unc-71): involved in, TAS PMID:8970152
- vab-23 (C4H2-type domain-containing protein): involved in, IMP PMID:19799893
- vab-9 (Transmembrane protein 47): involved in, IMP PMID:12819787; IBA
- vha-12 (V-type proton ATPase subunit B 1): involved in, IMP PMID:15866168

Genes annotated directly: involved in, IBA (19):
bar-1, C34F6.10, cdh-4, dlg-1, hmp-1, hmp-2, igcm-1, igcm-2, ina-1, pat-2, pat-3, pin-2, sax-3, tln-1, unc-40, unc-97, wrm-1, zoo-1, zyx-1

Complexes and other annotated entities (1):
- syg-1-syg-2 cell adhesion complex: involved in, IDA PMID:24485456

Further genes annotated to more specific terms (28):
- afd-1 (Afadin;FHA domain-containing protein;PDZ domain-containing protein)
- bug-1 (EGF-like domain-containing protein)
- casy-1 (Calsyntenin C-terminal domain-containing protein;Secreted calsyntenin-1)
- cdh-1 (Cadherin domain-containing protein)
- cdh-10 (Cadherin domain-containing protein)
- cdh-12 (Cadherin domain-containing protein)
- cdh-3 (Cadherin-3)
- cdh-5 (Cadherin domain-containing protein)
- cdh-8 (Cadherin domain-containing protein)
- clc-1 (Claudin)
- clc-2 (Clc-like protein 2)
- clc-3 (CLaudin-like in Caenorhabditis)
- clc-4 (CLaudin-like in Caenorhabditis)
- crb-1 (uncharacterized protein)
- F26E4.7 (FAS1 domain-containing protein)
- fmi-1 (Cadherin EGF LAG seven-pass G-type receptor fmi-1)
- igcm-3 (Ig-like domain-containing protein)
- ncam-1 (NCAM (neural cell adhesion molecule) homolog)
- nlg-1 (Carboxylesterase type B domain-containing protein;Neuroligin-1)
- rig-1 (neuRonal IGCAM)
- rig-3 (Neuronal immunoglobulin domain-containing protein rig-3)
- rig-4 (Protein sidekick homolog)
- rig-6 (Contactin rig-6)
- ten-1 (EGF-like domain-containing protein;Teneurin-1;Tox-GHH domain-containing protein)
- wrk-1 (Ig-like domain-containing protein)
- zig-1 (Zwei Ig domain protein zig-1)
- zig-11 (Ig-like domain-containing protein)
- zig-3 (Zwei Ig domain protein zig-3)
